Gene list: TG(14:0/22:5(7Z,10Z,13Z,16Z,19Z)/18:4(6Z,9Z,12Z,15Z))
Species: Homo sapiens
Database: Harmonizome dataset HMDB Metabolites of Enzymes
Link: http://www.hmdb.ca/metabolites/HMDB42895
Set type: metabolite
Association: protein-metabolite associations by manual literature curation
Measurement: association by literature curation

Genes (34):
- APOA1 (apolipoprotein A1)
- APOA4 (apolipoprotein A4)
- APOA5 (apolipoprotein A5)
- APOB (apolipoprotein B)
- APOC3 (apolipoprotein C3)
- APOE (apolipoprotein E)
- CD36 (CD36 molecule (CD36 blood group))
- CEL (carboxyl ester lipase)
- CES1 (carboxylesterase 1)
- CETP (cholesteryl ester transfer protein)
- CPT1A (carnitine palmitoyltransferase 1A)
- CPT1B (carnitine palmitoyltransferase 1B)
- CPT2 (carnitine palmitoyltransferase 2)
- DGAT1 (diacylglycerol O-acyltransferase 1)
- DGAT2 (diacylglycerol O-acyltransferase 2)
- LIPA (lipase A, lysosomal acid type)
- LIPC (lipase C, hepatic type)
- LIPE (lipase E, hormone sensitive type)
- LIPF (lipase F, gastric type)
- LIPG (lipase G, endothelial type)
- LPL (lipoprotein lipase)
- MGLL (monoglyceride lipase)
- MOGAT1 (monoacylglycerol O-acyltransferase 1)
- MOGAT2 (monoacylglycerol O-acyltransferase 2)
- MOGAT3 (monoacylglycerol O-acyltransferase 3)
- MTTP (microsomal triglyceride transfer protein)
- P4HB (prolyl 4-hydroxylase subunit beta)
- PLB1 (phospholipase B1)
- PNLIP (pancreatic lipase)
- PNLIPRP1 (pancreatic lipase related protein 1)
- PNLIPRP2 (pancreatic lipase related protein 2 (gene/pseudogene))
- PNPLA3 (patatin like domain 3, 1-acylglycerol-3-phosphate O-acyltransferase)
- PNPLA4 (patatin like domain 4, phospholipase and triacylglycerol lipase)
- SLC27A1 (solute carrier family 27 member 1)
